# GATA4 (GATA binding protein 4)

Organism: Homo sapiens
Source: ChEA3 tissue library, colon
Content: genes co-expressed with the factor in samples of this tissue

Co-expressed genes (300):
TMPRSS15, GIP, UGT1A5, RP11-468N14.5, UGT1A1, UGT1A3, UGT2B11, UGT1A10, HAPLN4, UGT1A2P, UGT2B15, AC114812.10, AQP10, AC114812.5, UGT2B29P, LCT, OTOP3, MROH2A, UGT1A4, RP11-704M14.2, UGT1A8, UGT2B28, RP11-468N14.3, RP11-468N14.7, FOLH1,
UGT2A3, S100G, ENPP7, DNAJB3P, CYP2C9, CH507-152C13.3, SLC17A3, SMIM24, UGT2B7, FOLH1B, SLC46A1, UGT2B17, SLC22A6, AQP2, MTND4P20, MLN, UGT1A6, ABCG8, RBP2, UMOD, RP11-400G3.5, UGT2B27P, RPL17P11, CREB3L3, CTD-2005D20.1,
CIDEB, DTNA, CDH16, RP11-468N14.09, SLC22A12, ABCG5, RP13-644M16.5, FBP1, ZNF773, SLC13A2, RP13-644M16.4, UGT2B10, UGT2B4, UGT1A13P, SULT2A1, UGT1A9, CLDN15, TREH, KHK, NPC1L1, ADH4, APOC3, CYP2C19, CCL25, CYP2C18,
CYP2A6, UGT2B24P, C17orf78, PGC, SLC2A5, ADA, UGT2A1, SLC12A1, SLC28A1, C6orf58, RP11-790I12.6, SLC5A9, RP11-1267H10.1, TMEM174, UGT1A7, CYP4A11, SLC2A2, AQP6, GC, GPD1, SLC5A4, ASAH2, AC114812.9, GATM, TRPV6,
REEP6, PKLR, PCK2, RP11-790I12.4, SLC5A1, RP11-1267H10.3, MUC6, SLC22A8, CPS1, SFRP5, APOA4, AL135787.1, NAT8B, UGT1A11P, ERICH4, BHMT, UGT2A2, CYP2B7P, UGT3A1, ANXA13, OTC, TKFC, CYB5A, GSTA1, MTARC2,
RP11-1267H10.4, ALPI, TM4SF5, RP11-137P24.5, ACY3, CYP3A4, RPS20P1, ALDOB, CCK, FXYD4, PDX1, LYRM2, ATP6V0A4, RP11-618I10.2, SLC2A7, SPOPL, FCN2, TMPRSS11E, MAOB, PLG, HEBP1, FXYD2, UGT1A12P, SULT4A1, TM4SF4,
AADAC, MAT1A, SLC6A19, PTGR1, MST1, TF, TMEM132E, RP11-618I10.1, CBR1, ADH6, VNN1, SLC22A1, USP40, MS4A18, MS4A10, ZNF488, SLC35G1, MS4A8, SLC15A1, NAT8, PEPD, RP11-468N14.6, CLCNKA, GBA3, AKR7A3,
CYP2D6, GATA5, SERPINC1, SCTR, CPNE6, PRSS2, GSTM2, CYP4F2, SLC13A3, NR0B2, FOXI1, SEC14L2, APOC4-APOC2, DEFA6, AC004004.2, HACL1, PIPOX, DGAT1, TAT, AC016577.1, ACE, MME, SLC52A1, PRODH2, CEACAM18,
ACOX2, HAO2, CRTAC1, BDH2, KCNK16, NLRP6, CDHR2, APOA1, F11, CRYAA, HPD, BBOX1, ACY1, HAAO, RP4-608O15.3, RP13-644M16.1, PROSER1, SAT2, SLC4A9, MTTP, ERVK3-1, C6, RP11-278L15.6, HRG, ARG1,
GPX3, FAM3B, ACAD11, MLXIPL, SLC34A1, SCT, SOAT2, UBXN2A, TMEM253, MIOX, C5, RP11-107P7.1, SLC34A2, MYRFL, SCAMP5, PRODH, SARM1, G6PC1, KDM8, KCNJ1, SLC28A2, ADH1A, BHMT2, HPX, ITIH1,
SFXN3, F9, CYP3A7, IGFBP1, RGN, TRDJ3, CHN2, CYP27A1, RP11-618I10.3, NKX6-3, PEBP1, MYO1A, XPNPEP2, RP11-468N14.8, MEP1B, ATRN, CPA2, GRAMD1B, RP11-407N17.3, HP, RP11-289A15.1, OAT, DAB1, SERPIND1, GDF2,
ACE2, SLC3A1, PRDM16, FABP2, ATP6V1G3, COL25A1, DPP4, PLIN2, AKR7L, HAO1, TM6SF2, CYP2E1, ACSL5, AQP3, NAGS, AGMO, BAAT, OGDHL, C8A, AMBP, AC007325.2, CYP4A22, OIT3, LMTK1, MPP1
